cadherin binding involved in cell-cell adhesion
Macaca mulatta, Gene Ontology annotations

Any cadherin binding that occurs as part of the process of cell-cell adhesion.

Identifier: GO:0098641
Parent terms: is a cadherin binding; is a cell-cell adhesion mediator activity
Aspect: molecular function
Evidence codes: IBA biological aspect of ancestor; IEA electronic annotation

Genes annotated directly (2):
- EPCAM (epithelial cell adhesion molecule): enables, IBA
- PPP1CA (protein phosphatase 1 catalytic subunit alpha): enables, IEA
